Organism: Homo sapiens
Source: ChEA3 tissue library, liver
Content: genes co-expressed with the factor in samples of this tissue

Co-expressed genes (300):
LRRC57, CCDC27, DRAXIN, C2orf81, ZNF101, FANCE, PLEKHD1, DMC1, RP11-307A17.2, PABIR3, ZNF430, MORN3, WDR31, METTL2A, METTL2B, TRNAU1AP, TBCCD1, PCDH11Y, MRPS17P1, CRLF3, KCNG4, ZNF426, HINFP, ZNF492, ZNF567,
STPG1, CENPL, LA16C-431H6.6, ZNF283, AC111200.2, MTND4P30, ZNF556, SLC36A2, ZNF169, ZNF850, IFT56, HAUS3, ZNF669, ZNF620, EXOC6, KCTD19, CEP19, ZNF200, ZBTB8A, CHAF1B, EXOSC3, S100PBP, ZNF829, ELOCP33, NOS2P3,
ZNF431, EXD1, AP4S1, TMEM266, SLC52A1, AC073065.3, VBP1, MRE11, AC010287.1, ZNF724, ZNF639, IZUMO1, EEF1A1P19, RP11-570L14.1, GINS4, CERS5, TAF8, VPS33A, LCTL, CACNG8, SNRNP40, AFG2A, RPS6KA5, WDR73, ISY1,
ZNF382, CEP97, CGAS, EEF1A1P4, ATP6V0A2, ATP1A4, NCBP1, PCLAF, RP11-648O15.1, ZNF85, VPS50, ZNF8, SPC25, ZNF99, AC110926.4, TMEM236, BRCA2, CDKAL1, PCNX4, C1orf167, PIF1, NANOG, NUP93, ZNF713, SAAL1,
RP11-176H8.1, RP11-229P13.2, OR7D2, NOTO, POMZP3, FANCD2, ZNF793, TERB1, NDE1, FANCM, SMU1, RPA2, FDXACB1, MAPK1IP1L, ATAD5, RP11-124D2.7, ZNF551, AP4E1, ISG20L2, BCAS4, ARHGEF39, GINS1, KIAA0586, CEP135, GDPD1,
RP11-586D19.1, LRRC36, MAPKAPK5, SGO2, P2RX5-TAX1BP3, EID2B, TRIM59, TRMT5, CHST12, ZNF714, RBL1, TTC16, PDZD7, TYW5, EYA3, NOL9, TBC1D7, LRRD1, LETM2, OPA3, STMN1, ZIM3, ICA1L, CENPP, RPS20P22,
CPSF2, DCAF16, PKNOX1, AC013474.4, SLC35D4, PRPF4, PACRGL, ZNF543, ZNF665, ZBTB8B, G2E3, PANK2, MYT1L, RNF222, IZUMO2, MTBP, FAM217B, CENPK, ATG10, GTPBP8, COMMD2, CCDC112, NPFFR1, ZBTB3, RP11-449H3.3,
HAUS8, ZNF677, CFAP97D1, POLN, FLT3LG, CHST6, MMS22L, RP11-382A20.3, PSPN, AVL9, POMK, PPM1D, FAM221B, RPL7P41, RHNO1, SMAD2, TSPAN10, DNTTIP2, ADGRD2, HAP1, KCNA7, UTP6, VTI1A, DPH6, LINC02210,
RP11-390M11.1, CDCA3, SAG, AACS, RAD1, ORAI2, CENPH, VMA21, SNAPC3, ZNF554, ZNF347, RPS6P20, TEX10, RBM34, ZNF439, CYP4F8, ZFP82, ZNF257, ZNF555, CCNF, SLC7A14, RBM22P2, PRPF38A, ZNF273, PCDH11X,
DPY19L1P1, WDR76, AC009967.3, HMGB1P39, CTD-2521M24.4, RP11-34P1.1, UBXN2A, CEP76, CCDC144CP, MTPAP, KBTBD2, GVQW1, OPRD1, LRR1, METTL8, COA1, SLC24A4, RNF41, AUNIP, MYNN, SAMD15, ZNF716, RP11-722G7.1, AC017081.1, AC017081.3,
UBA2, MIS18BP1, RBM15, ZNF619, ESCO2, TLL2, VRK1, SPTLC2, ZNF506, RAD51, MLANA, GUSBP5, HSPE1-MOB4, TIPIN, RAD51C, RTCA, RP11-15G8.1, PHF20, NME6, MTFMT, MPP4, SLC60A2, E2F3P2, ZNF835, AC016712.1,
RP11-2I17.1, SENP3-EIF4A1, RP5-1000K24.2, RP11-231P20.6, FBXO34, GAPDHP61, RP11-286N22.8, ZNF570, MND1, MCF2L2, RNFT2, NRF1, AL049794.1, SLC4A8, SPA17, GNPDA2, EEF1A1P22, FUT1, GSTCD, PRR11, STARD3NL, DACT3, BAZ1A, DRC9, AP3B1

Transcription factor: GMEB1 (glucocorticoid modulatory element binding protein 1)
